Organism: Homo sapiens
Source: Gene Ontology annotations
Aspect: cellular component
Evidence codes: IBA biological aspect of ancestor; IDA direct assay; IEA electronic annotation; NAS non-traceable author statement; TAS traceable author statement

Genes annotated directly (26):
- BUD13 (BUD13 spliceosome associated protein): part of, NAS PMID:31744343
- DDX46 (DEAD-box helicase 46): part of, NAS PMID:31744343
- HTATSF1 (HIV-1 Tat specific factor 1): part of, NAS PMID:31744343; IBA
- PHF5A (PHD finger protein 5A): part of, IDA PMID:12234937; NAS PMID:31744343; IBA
- RBMX2 (RNA binding motif protein X-linked 2): part of, NAS PMID:31744343; IBA
- SF3A1 (splicing factor 3a subunit 1): part of, IDA PMID:10882114; IDA PMID:11533230; IDA PMID:23793891; NAS PMID:31744343; 1 more
- SF3A2 (splicing factor 3a subunit 2): part of, IDA PMID:11533230; NAS PMID:31744343; IBA
- SF3A3 (splicing factor 3a subunit 3): part of, IDA PMID:11533230; NAS PMID:31744343; IBA; IEA
- SF3B1 (splicing factor 3b subunit 1): part of, IDA PMID:11252167; NAS PMID:31744343; IBA; IEA
- SF3B2 (splicing factor 3b subunit 2): part of, NAS PMID:31744343; IBA
- SF3B3 (splicing factor 3b subunit 3): part of, NAS PMID:31744343; IBA
- SF3B4 (splicing factor 3b subunit 4): part of, NAS PMID:31744343; IBA
- SF3B5 (splicing factor 3b subunit 5): part of, NAS PMID:31744343; IBA
- SF3B6 (splicing factor 3b subunit 6): part of, NAS PMID:31744343
- SNIP1 (Smad nuclear interacting protein 1): part of, NAS PMID:31744343
- SNRPA1 (small nuclear ribonucleoprotein polypeptide A'): part of, TAS PMID:2928112; NAS PMID:31744343; IBA; IEA
- SNRPB (small nuclear ribonucleoprotein polypeptides B and B1): part of, NAS PMID:15564372; NAS PMID:31744343; IBA; IEA
- SNRPB2 (small nuclear ribonucleoprotein polypeptide B2): part of, IDA PMID:2951739; NAS PMID:31744343
- SNRPD1 (small nuclear ribonucleoprotein D1 polypeptide): part of, NAS PMID:15564372; NAS PMID:31744343; IBA
- SNRPD2 (small nuclear ribonucleoprotein D2 polypeptide): part of, NAS PMID:15564372; NAS PMID:31744343; IBA
- SNRPD3 (small nuclear ribonucleoprotein D3 polypeptide): part of, NAS PMID:15564372; NAS PMID:31744343; IBA
- SNRPE (small nuclear ribonucleoprotein polypeptide E): part of, NAS PMID:15564372; NAS PMID:31744343; IBA
- SNRPF (small nuclear ribonucleoprotein polypeptide F): part of, NAS PMID:15564372; NAS PMID:31744343
- SNRPG (small nuclear ribonucleoprotein polypeptide G): part of, NAS PMID:15564372; NAS PMID:31744343; IBA
- SNRPGP15 (small nuclear ribonucleoprotein polypeptide G pseudogene 15): part of, IBA
- SNRPN (small nuclear ribonucleoprotein polypeptide N): part of, IBA

Genes annotated directly: part of, IEA (10):
LINC00471 LINC00910 LOC100128988 LOC107984784 LOC124904135 LOC124904137 LOC124905314 LOC124906376 OVAAL U2SURP

Complexes and other annotated entities (62):
- ATOH7 (atonal bHLH transcription factor 7): part of, IEA
- HSALNT0014924: part of, IEA
- HSALNT0018251: part of, IEA
- HSALNT0018254: part of, IEA
- HSALNT0018255: part of, IEA
- HSALNT0035346: part of, IEA
- HSALNT0038318: part of, IEA
- HSALNT0042037: part of, IEA
- HSALNT0060239: part of, IEA
- HSALNT0073071: part of, IEA
- HSALNT0093117: part of, IEA
- HSALNT0103294: part of, IEA
- HSALNT0109713: part of, IEA
- HSALNT0127786: part of, IEA
- HSALNT0152574: part of, IEA
- HSALNT0166409: part of, IEA
- HSALNT0167266: part of, IEA
- HSALNT0196251: part of, IEA
- HSALNT0212732: part of, IEA
- HSALNT0240989: part of, IEA
- HSALNT0240990: part of, IEA
- HSALNT0251933: part of, IEA
- HSALNT0296840: part of, IEA
- HSALNT0296844: part of, IEA
- HSALNT0296845: part of, IEA
- HSALNT0304129: part of, IEA
- HSALNT0304130: part of, IEA
- HSALNT0312743: part of, IEA
- HSALNT0338023: part of, IEA
- HSALNT0389894: part of, IEA
- HSALNT0389895: part of, IEA
- LHRI_LNC217.1: part of, IEA
- LHRI_LNC217.10: part of, IEA
- LHRI_LNC217.11: part of, IEA
- LHRI_LNC217.12: part of, IEA
- LHRI_LNC217.13: part of, IEA
- LHRI_LNC217.14: part of, IEA
- LHRI_LNC217.15: part of, IEA
- LHRI_LNC217.19: part of, IEA
- LHRI_LNC217.2: part of, IEA
- LHRI_LNC217.21: part of, IEA
- LHRI_LNC217.23: part of, IEA
- LHRI_LNC217.25: part of, IEA
- LHRI_LNC217.26: part of, IEA
- LHRI_LNC217.28: part of, IEA
- LHRI_LNC217.3: part of, IEA
- LHRI_LNC217.30: part of, IEA
- LHRI_LNC217.31: part of, IEA
- LHRI_LNC217.32: part of, IEA
- LHRI_LNC217.4: part of, IEA
- LHRI_LNC217.6: part of, IEA
- LHRI_LNC217.9: part of, IEA
- long intergenic non-protein coding RNA 471: part of, IEA
- non-coding RNA: part of, IEA
- non-protein coding lnc-FEZF2-3:1: part of, IEA
- non-protein coding lnc-SLC3A2-6:1: part of, IEA
- non-protein coding lnc-TSC22D2-8:1: part of, IEA
- novel transcript: part of, IEA
- ovarian adenocarcinoma amplified long non-coding RNA: part of, IEA
- ovarian adenocarcinoma amplified long non-coding RNA (OVAAL): part of, IEA
- ovarian adenocarcinoma amplified long non-coding RNA, transcript variant 2 (OVAAL): part of, IEA
- snRNA-U2-related: part of, IEA

GO term: U2 snRNP
A ribonucleoprotein complex that contains small nuclear RNA U2, a heptameric ring of Sm proteins, as well as several proteins that are unique to the U2 snRNP, most of which remain associated with the U2 snRNA both while the U2 snRNP is free or assembled into a series of spliceosomal complexes.
Identifier: GO:0005686
Synonyms: snRNP U2
Parent terms: is a spliceosomal snRNP complex
